Organism: Homo sapiens
Source: Enrichr library Elsevier Pathway Collection
Set type: genes taking part in a curated pathway
Resource: http://www.transgene.ru/disease-pathways/

Genes (17):
- STAT3 (signal transducer and activator of transcription 3)
- IL11 (interleukin 11)
- IL10 (interleukin 10)
- EGF (epidermal growth factor)
- RELA (RELA proto-oncogene, NF-kB subunit)
- IL6 (interleukin 6)
- TNF (tumor necrosis factor)
- IL17A (interleukin 17A)
- IFNB1 (interferon beta 1)
- IL22 (interleukin 22)
- IL18 (interleukin 18)
- TGFB1 (transforming growth factor beta 1)
- HGF (hepatocyte growth factor)
- VEGFA (vascular endothelial growth factor A)
- MYC (MYC proto-oncogene, bHLH transcription factor)
- IL23A (interleukin 23 subunit alpha)
- IL1B (interleukin 1 beta)

Set: Proteins with Altered Expression in Tumor-Promoting Inflammation
